Organism: Schizosaccharomyces pombe
Source: PomBase single-locus phenotype annotations

Genes whose perturbation gives this phenotype (10):
- cdr2 (serine/threonine protein kinase Cdr2): cdr2delta (deletion, cell growth assay) PMID:9843577
- chk1 (protein kinase Chk1): chk1delta (deletion, cell growth assay) PMID:11711540
- opi10 (hikeshi family nuclear import carrier Opi10): opi10delta (deletion, cell growth assay) PMID:24768994
- pfd1 (prefoldin subunit 1): pfd1delta (deletion, cell growth assay) PMID:33137104
- pfd2 (prefoldin subunit 2): pfd2delta (deletion, cell growth assay) PMID:33137104
- pfd3 (prefoldin subunit Pfd3): pfd3delta (deletion, cell growth assay) PMID:33137104
- pfd4 (prefoldin subunit 4): pfd4delta (deletion, cell growth assay) PMID:33137104
- pfd5 (prefoldin subunit 5): pfd5delta (deletion, cell growth assay) PMID:33137104
- pfd6 (prefoldin subunit 6): pfd6delta (deletion, cell growth assay) PMID:33137104
- tel2 (TTT co-chaperone complex LRR repeat subunit Tel2): tel2-S490A/T493A (amino_acid_mutation, Not assayed or wild type, cell growth assay) PMID:27935167

Phenotype: normal viability following cellular response to heat shock
A cell population phenotype in which a normal proportion of cells in the population remains viable after exposure to heat shock. Heat shock is a form of heat stress in which cells are briefly exposed to a very high temperature.
Identifier: FYPO:0004720
Synonyms: normal cell population viability following heat shock
Parent terms: is a normal phenotype; is a cell population viability
